microtubule organizing center
Xenopus laevis, Gene Ontology annotations

An intracellular structure that can catalyze gamma-tubulin-dependent microtubule nucleation and that can anchor microtubules by interacting with their minus ends, plus ends or sides.

Identifier: GO:0005815
Synonyms: microtubule organising centre; MTOC
Parent terms: is a cellular anatomical structure; part of microtubule cytoskeleton
Child terms with annotated genes: gamma-tubulin complex (3); centrosome (249); centriole (66); katanin complex (2); ciliary basal body (32)
Aspect: cellular component
Evidence codes: IEA electronic annotation; ISS sequence or structural similarity

Genes annotated directly (2):
- eml4.S (echinoderm microtubule associated protein like 4 S homeolog): located in, ISS; IEA
- ppp1r42.L (protein phosphatase 1 regulatory subunit 42 L homeolog): located in, ISS

Genes annotated directly: located in, IEA (32):
- tubg1.S (tubulin gamma 1 S homeolog)
- cetn4.L (centrin 4 L homeolog)
- tubgcp4.S (tubulin gamma complex component 4 S homeolog)
- ift81.L (intraflagellar transport 81 L homeolog)
- cetn2.L (centrin 2 L homeolog)
- ift81.S (intraflagellar transport 81 S homeolog)
- cep164.L (centrosomal protein 164kDa L homeolog)
- actr1a.S (ARP1 actin related protein 1 homolog A S homeolog)
- ninl.L (ninein like L homeolog)
- tubgcp4.L (tubulin gamma complex component 4 L homeolog)
- cep20.L (centrosomal protein 20 L homeolog)
- cibar1.S (CBY1 interacting BAR domain containing 1 S homeolog)
- pcnt.L (pericentrin L homeolog)
- tubgcp3.L (tubulin gamma complex component 3 L homeolog)
- cep43.L (centrosomal protein 43 L homeolog)
- cdc14b.L (cell division cycle 14B L homeolog)
- cdk5rap2.L (CDK5 regulatory subunit associated protein 2 L homeolog)
- tubg1.L (tubulin gamma 1 L homeolog)
- cibar1.L (CBY1 interacting BAR domain containing 1 L homeolog)
- tubgcp6.L (tubulin gamma complex component 6 L homeolog)
- tubgcp3.S (tubulin gamma complex component 3 S homeolog)
- eml4.L (echinoderm microtubule associated protein like 4 L homeolog)
- myo18a.L (myosin XVIIIA L homeolog)
- cdc14a.S (cell division cycle 14A S homeolog)
- cep164.S (centrosomal protein 164kDa S homeolog)
- tubgcp2.L (tubulin gamma complex component 2 L homeolog)
- akap9.S (A-kinase anchoring protein 9 S homeolog)
- cetn2.S (centrin 2 S homeolog)
- cplane2.L (ciliogenesis and planar polarity effector 2 L homeolog)
- cdc14a.L (cell division cycle 14A L homeolog)
- cep120.L (centrosomal protein 120kDa L homeolog)
- cdc14b.S (cell division cycle 14B S homeolog)

Further genes annotated to more specific terms (294):
dhx9.L, dcaf12.S, fbxl13.L, txndc9.L, dclre1b.L, ccdc124.L, kif3a.L, rilp.S, cep57l1.L, fignl2.S, ccnf.L, pafah1b1.L, tbcd.L, ndc80.S, nme7.L, wdr11.L, tent5c.L, flcn.S, rab34.L, slf1.L, ppp4c.S, cep76.L, nde1.L, rabep2.L, cep290.L,
kiz.S, lats1.S, tbccd1.L, nup62.L, nme3.L, kat2b.S, dzip1l.L, spice1.L, rttn.S, sass6.L, hook2.L, ist1.S, apc.L, rtraf.L, yes1.L, cep70.L, mzt2b.S, ccp110.S, jtb.S, arl2bp.L, katna1.S, mapk1.L, birc6.L, lats2.S, lzts2.S,
rbbp6.L, rock1.S, cdkl5.S, trip4.L, ndel1.L, cep63.L, fsd1.L, usp33.S, ptk2.L, ndc80.L, mllt11.S, ift88.S, bcl2l1.S, gnai2.L, kif2a.S, ccnb1.2.S, fbxo5.S, birc6.S, unc119.L, ckap5.L, nr3c1.S, nde1.S, mcrs1.L, dcaf12.L, csnk1a1.L,
chek1.S, cul3.S, tubz1.L, nudcd2.L, plk1.S, wdr90.L, mllt11.L, rock1.L, rp2.S, odf2l.L, mcrs1.S, crmp1.L, mapre1.S, wdr35.S, tubd1.L, cep95.L, gnai1.L, bbs7.L, poc5.L, bbs9.L, gnai1.S, atm.L, armc9.L, bbs5.L, ist1.L,
kif3a.S, katnb1.L, gas2l2.S, cpeb1.L, rp2.L, dync2li1.S, mad1l1.L, cpeb1.S, flii.L, bbs2.S, arl3.S, stard9.L, rps7.L, cep44.L, cep83.S, zmynd10.L, h2ax.S, cep57.L, klhl22.S, bbof1.L, mkks.L, map2k1.S, sclt1.S, ccdc61.L, cep89.L,
tchp.L, haus3l.L, rab34.S, rassf10.L, sncg.L, hyls1.L, katnal1.L, nr3c1.L, cep57.S, ssx2ip.S, cul3.L, dnm2.S, cyld.L, rpgr.S, chek1.L, cdkl5.L, ckap5.S, arl2.L, lzts2.L, dcaf1.S, mastl.S, pdcd6ip.L, katnb1.S, ccdc124.S, nek6.S,
hdac6.L, fign.S, nsfl1c.L, gnai3.S, saxo6.L, dnm2.L, slmap.S, kif2a.L, cep41.L, poc1b.L, dctn1.L, stil.L, dtl.L, nek7.S, sncg.S, cep152.L, ccdc78.S, dzip1.L, cep135.L, eef1akmt3.L, clasp1.S, ftcd.L, arl3.L, plk2.L, cep19.L,
lrrc45.L, nek6.L, kat2a.S, mapre1.L, cibar2.L, cep126.L, cep350.S, cep41.S, dtl.S, aurka.S, cfap53.L, dzip1l.S, lrwd1.L, plk3.L, slmap.L, hyls1.S, cfap126.L, ssx2ip.L, mastl.L, map2k1.L, ccdc22.S, mib1.S, rilpl1.L, mzt1.S, cep97.L,
mapk15.L, dnm1.S, dctn1.S, bbs1.L, katnal1.S, cspp1.L, mapk1.S, plk4.L, gas2l2.L, rabgap1.S, tube1.L, nin.L, topbp1.L, lats2.L, fign.L, hnrnpu.S, parp3.L, cep104.S, hnrnpu.L, cep83.L, cep350.L, ubxn2b.L, cep104.L, herc2.L, magi2.S,
sass6.2.L, plk1.L, usp33.L, dctn4.S, ndel1.S, cfap410.S, cct5.S, plk2.S, agbl2.L, tsga10.L, flii.S, cfap96.L, fam110b.S, kif24.L, cep78.L, nsfl1c.S, rilpl1.S, daw1.S, b9d1.L, rilpl2.L, nedd1.L, bod1.L, odf2.L, plk4.S, pcm1.L,
spast.S, tbc1d31.L, mib1.L, XB5993342.S, ift20.L, bbs4.S, haus8.L, plk3.S, ddx11.L, b9d2.L, dctn2.S, pafah1b1.S, fam110b.L, kif11.S, rrp7a.S, fbxo5.L, spast.L, ccp110.L, klhl22.L, aurka.L, dcaf1.L, gnai2.S, rabl3.S, clasp1.L, cfap96.S,
bccip.L, alms1.L, cstpp1.L, ift20.S, cct8.L, crmp1.S, cep295.S, dctn4.L, dhx9.S, lrrcc1.L, nedd1.S, camsap3.L, fbxl7.S, usp20.L, cep162.L, cfap20.S, dctn2.L, limk2.L, nme3.S
